# GO0047372 acylglycerol lipase activity

Organism: Homo sapiens
Source: miEAA, miRWalk GO mature

microRNAs (8):
hsa-miR-484, hsa-miR-423-5p, hsa-miR-30c-5p, hsa-miR-1-3p, hsa-miR-148b-3p, hsa-miR-335-5p, hsa-miR-7-5p, hsa-miR-423-3p
